Cell type: Mesenchymal cell, Undefined
Species: Mus musculus
Database: CellMarker 2.0
Cell Ontology: CL:0008019
Papers: Clonorchis sinensis lysophospholipase A upregulates IL-25 expression in macrophages as a potential pathway to liver fibrosis. Parasites & vectors 2017 (PMID 28623940) | Integrated OMICs unveil the bone-marrow microenvironment in human leukemia. Cell reports 2021 (PMID 33979628) | Integration of single cell data by disentangled representation learning. Nucleic acids research 2021 (PMID 34850092)
Tissue: Undefined
Condition: normal

Marker genes (5):
- Type I collagen: experiment (PMID 28623940)
- Col1a1 (collagen, type I, alpha 1): review (PMID 34850092)
- Nes (nestin): experiment (PMID 33979628)
- Vcan (versican): reported as NG2; experiment (PMID 33979628)
- Acta2 (actin alpha 2, smooth muscle, aorta): reported as alphaSMA; experiment (PMID 28623940)
